Organism: Homo sapiens
Source: miEAA, miRPathDB GO Biological process mature

microRNAs (5):
hsa-miR-101-3p, hsa-miR-140-5p, hsa-miR-199a-5p, hsa-miR-200c-3p, hsa-miR-429

microRNA set: positive regulation of neuroblast proliferation
